Streptococcus pyogenes MGAS10394: curated Gene Ontology annotations
Source: UniProt-GOA
Evidence codes: EXP inferred from experiment; IDA direct assay; IPI physical interaction; ISS sequence or structural similarity

cell surface (cellular component, GO:0009986)
- eno (Enolase): located in, EXP PMID:9603964

cytoplasm (cellular component, GO:0005737)
- M6_Spy0801 (Probable phosphotransferase enzyme IIB component M6_Spy0801): located in, ISS
- eno: located in, EXP PMID:9603964
- apbA (2-dehydropantoate 2-reductase): located in, ISS
- manX (PTS system mannose-specific EIIAB component): located in, ISS

extracellular region (cellular component, GO:0005576)
- slo (Streptolysin O): located in, ISS
- speB (Streptopain): located in, EXP PMID:7516997

host cell cytoplasm (cellular component, GO:0030430)
- speB: located in, ISS

host cell cytosol (cellular component, GO:0044164)
- speB: is active in, ISS

host cell plasma membrane (cellular component, GO:0020002)
- slo: located in, ISS

host extracellular region (cellular component, GO:0043655)
- speB: located in, EXP PMID:7516997; is active in, ISS

peptidoglycan-based cell wall (cellular component, GO:0009274)
- eno: located in, IDA PMID:9603964

phosphopyruvate hydratase complex (cellular component, GO:0000015)
- eno: part of, IDA PMID:9603964

plasma membrane (cellular component, GO:0005886)
- eno: located in, IDA PMID:9603964
- oppF (Oligopeptide transport ATP-binding protein OppF): located in, ISS
- manX: located in, ISS

glycerol metabolic process (biological process, GO:0006071)
- glpK (Glycerol kinase): involved in, ISS

symbiont-induced defense-related programmed cell death (biological process, GO:0034050)
- speB: involved in, ISS

symbiont-mediated evasion of host immune response (biological process, GO:0042783)
- speB: involved in, ISS

symbiont-mediated suppression of host autophagy (biological process, GO:0140321)
- speB: involved in, ISS

2-amino-4-hydroxy-6-hydroxymethyldihydropteridine diphosphokinase activity (molecular function, GO:0003848)
- folK (2-amino-4-hydroxy-6-hydroxymethyldihydropteridine pyrophosphokinase): enables, ISS

2-dehydropantoate 2-reductase activity (molecular function, GO:0008677)
- apbA: enables, ISS

NAD binding (molecular function, GO:0051287)
- gap (Glyceraldehyde-3-phosphate dehydrogenase): enables, ISS
- hasB (UDP-glucose 6-dehydrogenase): enables, ISS

UDP-glucose 6-dehydrogenase activity (molecular function, GO:0003979)
- hasB: enables, ISS

cysteine-type endopeptidase activity (molecular function, GO:0004197)
- speB: enables, ISS

glyceraldehyde-3-phosphate dehydrogenase (NAD+) (phosphorylating) activity (molecular function, GO:0004365)
- gap: enables, ISS

glycerol kinase activity (molecular function, GO:0004370)
- glpK: enables, ISS

guanine phosphoribosyltransferase activity (molecular function, GO:0052657)
- hpt (Hypoxanthine-guanine phosphoribosyltransferase): enables, ISS

hypoxanthine phosphoribosyltransferase activity (molecular function, GO:0004422)
- hpt: enables, ISS

peptidyl-prolyl cis-trans isomerase activity (molecular function, GO:0003755)
- M6_Spy1377 (Putative bifunctional phosphatase/peptidyl-prolyl cis-trans isomerase): enables, ISS

phosphopyruvate hydratase activity (molecular function, GO:0004634)
- eno: enables, EXP PMID:14688086; enables, IDA PMID:9603964

poly(ADP-ribose) glycohydrolase activity (molecular function, GO:0004649)
- M6_Spy0919 (Protein-ADP-ribose hydrolase): enables, ISS

protein binding (molecular function, GO:0005515)
- eno: enables, IPI with UniProtKB:P00747 PMID:9603964

transketolase activity (molecular function, GO:0004802)
- tkt (Transketolase): enables, ISS
